CAL120
Homo sapiens, Harmonizome dataset DepMap CRISPR Gene Dependency

Invasive Breast Carcinoma cell line (Cancer Dependency Map)

Link: https://depmap.org/portal/cell_line/ACH-000212
Set type: cell line
Association: gene-cell line associations by sensitivity of cell line to gene knockdown
Measurement: relative cell proliferation

Genes (668):
HS3ST1, JMJD4, ZNF827, AURKC, BEST3, GNPTAB, GBP3, SCN4A, SLC9A9, EDNRA, SLC20A2, TM4SF18, DEFB132, RRAS, CPT1C, UCHL1, ACADL, FOXK2, DKKL1, COQ8A, SLC17A7, NR2F2, RXYLT1, GPC1, FAM193A,
CACNA1A, TLDC2, FITM2, MAGEA12, TMA7, TEX19, SLC15A2, KCNMB4, P2RY14, CACNA2D2, KIF5A, CTDSP2, PDILT, SPATA31E1, SPATA12, AGTR1, TBC1D30, NKX2-8, ZNF512B, ZNF497, PROK2, ERN2, OR7D2, TSKS, RNF5,
FGF2, ANKRD1, RAB11B, CNNM4, FBXO27, RMDN1, RSAD2, GNGT2, BLMH, CPB1, CSNK1D, CDK18, CASKIN1, LAIR2, AVIL, RABL3, TRPC4, ZNF543, SYT2, CTH, VWDE, TMEM178B, WDR6, PIH1D1, ZNF329,
OR13C5, ZNF17, KASH5, ZNF443, TCEA3, HGD, ITGA5, MTMR3, ALDH18A1, SEMA3A, RPL10L, LIMK2, SLC9A2, BACE2, SLC4A3, WNT3A, UPB1, SHTN1, DCUN1D5, FBXW12, PTPRR, TMEM221, ZNF680, UBA7, ZNF772,
CAMK1G, APEH, MUC6, POU4F2, CD40LG, MMP24, LMOD3, USP19, CHST2, C12orf56, SYT5, UBALD2, TLE4, FIZ1, MR1, DCUN1D4, MAP2K7, TMEM53, PLEKHB1, SLC5A3, CLEC4E, CASQ1, BCL2L12, SPG11, FLVCR1,
PEX39, SHISA2, SAMHD1, PPM1L, MYO3B, LKAAEAR1, FRS2, AOPEP, TMPRSS9, FANCD2OS, SUPT3H, SI, RAB3D, HMGCL, RNASET2, SLC60A1, TSPAN31, EPHA8, RUNX3, DYNC1LI2, ANTXR1, HDLBP, PKD2L1, MYADM, NUTM2F,
GATA3, PRMT9, KDM1B, SLC2A11, PLA2G12A, UBLCP1, HSF5, ADGRE3, KRT77, PDS5B, A1BG, SCN8A, ADGRE5, ARHGEF3, FOXB2, EVA1B, FBXL17, FBXW10, TPSG1, OS9, GBP4, LHFPL4, ASAH2, LRCH1, PTPRS,
C1QTNF5, SPIC, PCDHGB2, FBXO16, FCRL5, CAMK2B, CSMD2, SPATA9, MEST, SERPINB13, IQCF1, ACTRT3, DNAJC3, IGF2R, P2RY2, MYL2, AKAP1, KRT6C, IL23R, C2orf78, RADX, PRLHR, PRSS50, SERINC5, MMP13,
INIP, RIC8A, BMP8B, SBK2, FUCA1, AGAP2, PLPP5, ZNF71, ASB16, SMIM17, WSB2, CMPK2, SEC14L4, SLC25A20, FBXL18, APBB1IP, ZNF524, TAS1R2, C15orf62, FHIP2A, ASPSCR1, CLINT1, TBC1D15, SUPT7L, ZNF135,
ACRV1, APEX2, DRC8, NEXN, KCNIP2, B3GAT3, GPALPP1, CATSPERD, FLYWCH2, COG5, RAB33B, DNAJC15, OXNAD1, ZNF771, HDC, TMEM132A, LSM1, SFT2D2, CCNF, TLN2, HOXC5, AADACL2, FLT3LG, ARID3C, ALG6,
TEP1, MTMR11, CCR2, FGFR1, ETV3L, SLC16A5, SOST, MYL11, FOXC1, OR4D5, STARD5, SMTNL2, LCE2D, KCND1, RAB18, APRT, PRLH, KCNQ4, PRR23B, UBE4B, CBX4, TXNRD2, GRM5, ADIRF, PRAMEF4,
ELOVL3, RNF207, RTP1, H2BC17, TOMM6, CIP2A, MPI, SNED1, ASNS, TMEM64, AUP1, XKRX, GNA13, SLC2A4, IL36A, KBTBD3, TFPT, SBK1, EPYC, SRM, MIEF1, DDX43, CRB2, RBP1, HOXC6,
SKAP1, FOXF2, ADHFE1, IGFN1, VIT, SHROOM2, AIF1L, EYA3, BCAR3, CHRNA6, CCL4, ALG8, TRADD, ZNF286A, ZNF264, RUNDC3A, PEX5L, ALS2CL, PRSS36, SLC2A6, CIDEC, UGT1A10, RTP5, VENTX, IGSF21,
PRRT3, FRG2C, C4orf51, RTL10, RASGEF1A, ITPRIPL1, SOFU1, DAG1, NBEAL1, CPM, MMP10, CNTN2, ITGA10, CAPN2, HPSE, PRDM14, SLC26A9, SEPTIN4, OR13C2, GALP, MAP10, PLAAT3, HEMK1, CHD1, HIVEP3,
PLA1A, PTS, HYKK, PRSS21, GPR148, ZNF778, PPCDC, TMEM201, PMP2, CCDC144A, NLRP7, ARRDC2, WNT10B, ASPM, CCDC102A, LARGE2, DYNLT5, ZNF853, SYCP3, SLC16A7, HAS1, OR2C3, FOXL2, SGO2, SEC62,
KCNAB2, ACOD1, SLC22A7, GPR17, CCDC51, UMOD, EZH2, CCDC170, RERG, GPX1, ANTXRL, OR4F6, GPT2, KNSTRN, TRAF3, NAP1L2, FAHD2A, SOS1, SH2D3C, PPP4R3B, TRMU, PSMD10, RBM33, SLC22A11, RAB3GAP1,
RHOBTB3, FOXL2NB, PSG2, GSTA1, SPAG17, JUN, PDE4D, PTPN20, GUCY2D, TXNDC9, CKAP2L, MED25, ZDHHC8, CTSS, CCDC6, JMJD8, RHBDF2, ATF7, SLF2, AKR7A3, DCAF15, OR56A3, NAA80, H2BC26, PLP1,
SMCO3, RNF149, SCAF4, PAGR1, DNAH9, CLXN, OR6C68, AIP, COMMD2, KCNC4, SMAD4, EVPLL, SMCP, EXOC7, PRSS58, ASF1B, HROB, NFE2, SDCBP, EVI5, ZNF211, GJB4, ZFX, NLRP13, KLHL26,
CIMIP5, GALE, RNF39, SAC3D1, TMEM14B, TUBA3E, C3orf70, SERP1, ID3, OR8B12, AARD, PAK6, DOLPP1, KRT76, HLF, ELMO2, CACNA2D1, CDRT15L2, SCAF1, ZFYVE27, TRAPPC12, NEFM, PRUNE1, LILRB5, MED12L,
TMSB15A, CHIA, REG3G, LRRTM3, SLC25A34, CCR3, RAP1GDS1, IER2, TSSK3, RPH3A, CRK, RNF111, NAALADL1, MDC1, LEFTY1, XYLT2, STK11IP, ADM5, KRTAP12-2, GGNBP2, IL16, THAP12, DISP3, FOXP1, FBXO42,
BCL2L14, BICDL2, PYCR2, BMP2, NBN, CCN5, FSIP2, PPP2R3A, KDSR, FJX1, RNF41, PRKN, AIDA, TMEM252, ISLR2, TMEM63C, YIPF2, SETD2, CSRP1, TEAD4, MESD, TEAD1, SOWAHA, CNTNAP3, FPR3,
GJC2, ARHGAP4, BRCA1, AVPR1A, PIGW, GLS, TCTA, TOMM5, EVC2, GAB2, PABPC3, DNAI4, ETV7, NLRP9, TMEM86A, LMF1, OR1J1, IQCF5, CNTRL, STOX1, C1QTNF3, GPR135, NEGR1, MYOZ1, NMNAT1,
PMEL, PTPRN, EPHX1, ROBO4, ARL2BP, STAT6, GABRG2, ATP1A2, MTSS1, NR1H2, TUSC1, BCAN, MMAA, C3orf18, PCSK1N, H3C11, SLC35B2, CIRSR, OTOS, UBE2E3, F11, PCNX3, IL1A, DMAC2L, ROR1,
SREBF1, PLXNA2, CIMIP6, OR4F15, CSRP3, EID3, PLXNB1, OR9K2, C6orf89, UCHL5, ARMC5, ANXA9, VPS39, LHFPL7, DNAI3, GHRL, DERL2, UBASH3B, SIX3, LRRC52, LRRC25, RASSF5, GGA1, IFFO2, PPM1K,
CD37, TGM3, LACRT, CTNS, ACSL3, SRRM2, SAMD10, DNAJA4, GFAP, CDK5RAP3, CNGB3, FLAD1, THOC6, SEC11C, TBL1XR1, LRRIQ4, PKN2, GRIP1, GGT7, GNAT2, PITPNC1, DCTPP1, CEP68, ZNF835, ARHGEF19,
SMIM1, TEDC1, CDH5, ACTR1B, CHKA, SPINK2, EPN1, ABRAXAS2, PGM3, REM1, TRIO, TAAR1, SLC16A14, MBNL1, TK2, AMN, PTPRH, UXS1, ZSCAN18, PDCL, CNTF, BLTP3A, GDF3, TDRD6, SPMIP8,
ALPK1, BCAP31, MUC21, CD58, LEAP2, XK, MTHFD1, SMPD3, GRIK2, IGFBP2, DNAH12, PTX3, TRAF2, TREML4, YAP1, ATXN2, GALNT15, TTLL11
